# axon regeneration enhanced

Organism: Caenorhabditis elegans
Source: WormBase phenotype annotations

Any increase in regenerative regrowth of axons compared to control animals.

Genes whose perturbation gives this phenotype (7):
- aex-4 (t-SNARE protein aex-4): (allele) WBPaper00062182
- aex-5 (Endoprotease aex-5): (allele) WBPaper00062182
- aex-6 (small monomeric GTPase): (allele) WBPaper00062182
- cab-1 (Protein cab-1): (allele) WBPaper00062182
- jnk-1 (Stress-activated protein kinase jnk-1): (allele) WBPaper00055526
- let-7 (ncRNA): (allele) WBPaper00042278
- rpm-1 (E3 ubiquitin-protein ligase rpm-1): (allele) WBPaper00053323

Identifier: WBPhenotype:0002479
Synonyms: axonal regeneration enhanced
Parent terms: is a axon development variant
